# MP_DECREASED_DENTATE_GYRUS_SIZE

Organism: Mus musculus
Source: MSigDB 2026.2.Mm, Mammalian Phenotype Ontology

reduced size of one of two interlocking gyri of the hippocampus formation that contains granule cells, which project to the pyramidal cells and interneurons of the CA3 region of the ammon gyrus

Members (9):
Adcy3, Arid1b, Cul3, Dgcr8, Kdm4b, Mvp, Pianp, Ube3b, Zbtb20

Exact source: MP:0012460
